# ARCTIGENIN

Organism: Homo sapiens
Source: Probes & Drugs

Targets (8):
- MAP2K1 (mitogen-activated protein kinase kinase 1): biochemical pActivity 9.0
- PDE4D (phosphodiesterase 4D): inhibitor; biochemical pActivity 5.42
- CYP2C19 (cytochrome P450 family 2 subfamily C member 19): biochemical pActivity 8.6
- CYP1A2 (cytochrome P450 family 1 subfamily A member 2): biochemical pActivity 4.5
- RORC (RAR related orphan receptor C): biochemical pActivity 5.58
- MAPK1 (mitogen-activated protein kinase 1): biochemical pActivity 4.9
- CYP2C9 (cytochrome P450 family 2 subfamily C member 9): biochemical pActivity 4.8
- CYP3A4 (cytochrome P450 family 3 subfamily A member 4): biochemical pActivity 4.8
